glycerate kinase activity
Sus scrofa, Gene Ontology annotations

Catalysis of the reaction: D-glycerate + ATP = 3-phospho-D-glycerate + ADP + 2 H+.

Identifier: GO:0008887
Parent terms: is a kinase activity; is a phosphotransferase activity, alcohol group as acceptor
Aspect: molecular function
Evidence codes: IBA biological aspect of ancestor; IEA electronic annotation

Genes annotated directly (1):
- GLYCTK (glycerate kinase): enables, IEA; IBA
